Organism: Homo sapiens
Source: Harmonizome dataset GO Biological Process Annotations 2023
Set type: biological process
Association: gene-biological process associations from curated gene annotations
Measurement: association by literature curation

Genes (8):
- ALKBH1 (alkB homolog 1, histone H2A dioxygenase)
- ALKBH2 (alkB homolog 2, alpha-ketoglutarate dependent dioxygenase)
- ALKBH3 (alkB homolog 3, alpha-ketoglutarate dependent dioxygenase)
- ASCC1 (activating signal cointegrator 1 complex subunit 1)
- ASCC2 (activating signal cointegrator 1 complex subunit 2)
- ASCC3 (activating signal cointegrator 1 complex subunit 3)
- FTO (FTO alpha-ketoglutarate dependent dioxygenase)
- MPG (N-methylpurine DNA glycosylase)

Gene list: DNA dealkylation
The removal of an alkyl group from one or more nucleotides within an DNA molecule. (Gene Ontology, GO_0035510)
Link: http://amigo.geneontology.org/amigo/term/GO_0035510
